intermedioposterior nucleus
Mus musculus, Enrichr library Allen Brain Atlas

Set type: genes expressed above or below the brain average in a brain structure
Resource: http://www.brain-map.org/

Up-regulated or higher (301):
Rora, Umps, Rnf169, Atxn7l2, Cdc23, Snx29, Gabra4, Lyst, Dcps, Megf9, Dalrd3, Tardbp, Dusp4, Med17, Gpr12, Ptpn4, Tanc1, Pabir2, Med16, Cacna1c, Serpinb6a, Ssrp1, Epha8, Gpn1, Dhx40,
Galnt17, Trip13, Ifi204, Pdzd11, Cyp7b1, Ntf3, Tmprss3, Prkcd, Adarb2, Spon1, Clmn, Gbx2, S100a4, Stag2, Grid2ip, Zfp280d, Bcl2l13, Lhfpl2, Sorbs1, Tafa4, Gtsf1, Inpp5a, St3gal4, Chrnb2, Nprl3,
Trim65, Mtmr12, Slc7a14, Wfdc5, St7, Pygl, Trim11, Tdo2, B4galt4, Ube2d1, Trit1, L1cam, Rnf114, Ppp1r13b, Cnksr3, Fbxo21, Tlcd4, Pnkp, Med13, Wfikkn1, Slc25a42, CYP2C9, Cnot8, Fabp4, Pcdha5,
Zdhhc22, Rbm6, Nop58, Ctnnd1, Gss, Zmat4, Lrp1b, Vwa3b, Wac, Slitrk3, Dgki, Dsp, Shprh, ZNF566, Crtc1, Sbf1, Nxt2, Edem2, Plekhg1, Nt5dc3, Smarcc2, Gjc1, Sestd1, Ranbp6, Rev1,
Avpi1, Wdr36, Carmil1, Lrrtm1, Prkch, Cdh9, Erbin, Hlf, Tecta, ZNF565, Atxn7l1, Rcc2, Smoc2, Sntb2, Ciita, Fam163b, Rnase12, Smarcd1, Slc44a5, Cpd, Cys1, Ly6d, Snx31, Lrtm2, Mettl8,
Septin10, Emg1, Pdp1, Gpr151, Pip5k1a, KIAA2022, Pip5k1b, Dmrta1, Ralgapa2, Kcnc2, Mfap3, Gngt2, St18, Tiam1, Tnrc6c, Slc4a7, Kif26b, Vav3, Dhx33, Tdp1, Lrrtm4, Syt7, Ip6k2, Auts2, Or4c3,
Susd4, Lypd6, Lrfn5, Prc1, Dpf3, Mynn, Epha1, Ccbe1, Dpy19l2, Vangl1, Fyn, Klf13, Dcakd, Lyrm4, Senp1, Safb2, C1ql2, Lef1, Rps6ka2, Ypel4, Shisal1, F2r, Ippk, UTP14C, St6galnac3,
Prox1, Ntng1, Ppfia2, Crlf1, Bok, Phip, Mau2, Wdr43, Cit, Dhdds, Klhl22, Dot1l, KIAA0100, Ramp3, Arhgap20, Vps13c, Rfx3, Kmt5a, Adamts19, Ezh1, Grm1, Mas1, Sh3d19, C8ORF76, Zfpm2, Gba2,
C11ORF94, Psmc3, Pcdhgc3, Epha7, Dhx35, Cbfb, Neil1, Sema5a, Ehd1, Eif3a, Htatsf1, Unc5a, Npr2, Ybey, Bag4, Rasl10a, Syt9, Dusp19, Adarb1, Ptger3, Park7, Ccar1, Ptpn3, Orai2, Kdm4c,
Rgs16, Chml, Slc39a6, Arsj, Tcf7l2, Tial1, Nudt13, Prkg2, Ddx41, Plk5, Amotl1, Shisa9, Abhd13, Ankrd34c, Clvs2, Mrps15, Gatad2b, Samd5, Mindy3, Ryr1, Brpf1, Sec24d, Rhobtb3, Mib2, Irag1,
Pex26, Ttc13, Creg1, Fabp1, LHFP, Spock3, Sipa1l3, Ccnl1, Plcb2, Rsl1d1, Nsun7, Rbm15, Slc29a1, Mmd2, Fnip2, Ero1b, Tnc, Zfp689, Slc11a1, Drd3, Phf5a, Dhx32, Cacng5, Agfg1, Htr4,
Bbs10, Trpc6, Iqgap2, Slitrk6, Ccdc85a, Rasl11a, Lct, Ngrn, Tnfrsf25, Med12l, Nr3c1, Slc44a2, Fam110b, Stx5a, Pcgf6, Crygs, Zcchc7, Mphosph10, Klhl32, Dock10, Ppp2r5d, Prdm5, Msl2, Hdac1, Tmem108

Down-regulated or lower (300):
Atp2b4, Fbn2, C1ORF85, Rubcnl, Yif1a, Tmem240, Cldn9, Tacr3, Leprot, Etv6, Aldh1l2, Trhr, Pdia2, Dtnbp1, Nsmce1, Btk, Fam162a, PIH1D3, Shh, Zfp42, Plbd1, Mlc1, Scg3, Sh2d1a, Dad1,
Crhr1, Eloc, Cmtm4, Nsun6, Gpx5, Pafah2, Exosc6, Adrm1, Flt1, Pid1, Trappc2l, Mageb5, Aadac, Bag2, Pnrc2, Pcsk9, Panx3, Ankrd28, Itga10, Fhl1, Prelp, Gjd2, Slc45a3, Ccdc25, Bloc1s1,
Ppp2r2b, Zcchc4, Sla, Ap3s2, Washc1, AW554918, Cxcl16, Fgd6, Fbln7, Tshz2, Kcnv2, Ccl22, Edem1, Lias, Mgp, Hcn1, Clec12a, Ldoc1, Vkorc1l1, Rax, Slc44a4, Adgrl2, Adcy3, Slc5a11, Adam33,
Tnfrsf12a, Agrp, Lins1, Rbp4, Tnpo1, Kcne2, Lims1, Dnajb12, L2hgdh, Kcnt1, Rabl2, Gmfb, Ccn4, Acadl, Utrn, Etnk2, Rpap1, Slc37a1, Galnt11, Myo10, Vpreb3, Rgs10, Foxb1, Pip, Alppl2,
Tat, Nudt16, Pdgfd, Slc7a5, Cblc, Tmem218, Tmem219, Aox1, Sebox, Sst, Radil, Ascc3, Ccn2, Ptgr2, Arpc2, Mcrip2, Ly6g5c, Bcr, Cyp2u1, Polh, Snx5, Itfg1, Bcl2l10, Os9, Clu,
Slc5a3, Creb3l3, Lhx5, Zfp474, C19ORF60, Pik3c2b, Dynlt4, Syt4, Zg16, Hlcs, Meis2, Omg, Rtl5, Dnase2a, Mpzl2, Sinhcaf, Crh, Ido1, Tap2, Appbp2, Wfs1, Dner, Niban1, Abhd3, Rfk,
Bmper, Cd200r1, Atg16l2, Grem2, FAM205A, Lmbr1l, Zdhhc2, Gtf2b, Sigmar1, Vat1l, Slc26a8, Hmox1, Ufsp1, Hcrtr1, Parm1, Lifr, Jam2, Nr1i3, Lox, Thtpa, Cckbr, Ghdc, Dlx2, Enpp2, Gsta3,
KIAA0895, Fosl2, Mmp11, Sgcd, Capza3, Adamtsl5, Arhgef12, Impg2, Mmrn2, Ppm1m, Impa2, Zdhhc19, Dcaf10, Cdk2ap1, Per2, ACSM2A, Spp1, Hoxd8, Atmin, Slc32a1, Spag1, Serpini1, Itga2b, Rnf115, Cnr1,
mt-Nd3, Alkbh1, Csk, Prss12, Kcna10, Gnat1, Fam76b, Dusp10, Slbp, Cpa1, Mapre1, Rassf7, Ccdc83, Art3, Slc33a1, Eps8l3, Tbrg4, Scamp3, Sfrp1, Pax9, Scpep1, Arhgdig, Asah2, Gpr37, Epx,
Fhl5, Gnpda2, Coil, Arhgap26, Cripto, Fgf15, Ube2f, Kcnip1, Hsd17b11, Hspb2, Srsf11, Best2, Negr1, Lmx1b, Gng11, Pgd, Gabra6, Htr2a, Clec1b, Gad2, Dlx1, Mnx1, Lair1, Pold2, Adam2,
Gmds, Ids, Zswim3, Bltp3a, Inpp5f, Ddit4l, Grin3b, Comtd1, LOC81691, Dpysl4, Col5a2, Pcsk1, Mapk15, Sync, Pctp, Sdf2, Cfap68, Mcoln3, Slc35b2, Adcy7, Samd4, Cox4i2, Golga4, Dlk1, Acads,
Nuak1, Iqsec3, Gfus, Slc25a31, Kit, Slc16a4, Krt7, S100a10, Erap1, Pax7, Mppe1, Fscn2, Hook3, Alcam, Nynrin, Tmem125, Etaa1, Col6a1, Sytl5, Hsd17b2, Rab22a, Xkr8, Sbno1, Kcnk13, Bmp2k
